nuclear type mitochondrial complex I deficiency 25
Danio rerio, Alliance of Genome Resources disease annotations

A nuclear type mitochondrial complex I deficiency that has material basis in homozygous and compound heterozygous mutation in the NDUFB3 gene on chromosome 2q33.1.

Identifier: DOID:0112067
Synonyms: MC1DN25
Parent terms: is a autosomal recessive disease; is a nuclear type mitochondrial complex I deficiency
Evidence codes: IEA electronic annotation

Associated genes (1):
- ndufb3 (NADH:ubiquinone oxidoreductase subunit B3): implicated via orthology, IEA based on NDUFB3 (Hsa)
